# Taste_bud

Organism: Homo sapiens
Source: Enrichr library Jensen TISSUES
Set type: genes or proteins expressed in a tissue or cell type
Resource: http://tissues.jensenlab.org/

Genes (42):
NTRK2, TRPM5, PLCB2, UCHL1, FFAR1, ASIC4, CD300C, TAS2R46, TRPV1, TMEM44, CHL1, TAS2R38, SNAP25, NTF4, ITPR3, HCP5B, BDNF, PKD2L1, SALL1, NTF3, TAS2R16, TAS2R30, TAS1R1, RGS21, TAC1,
P2RX3, PANX1, TAS1R2, CALHM2, TAS1R3, XK, CALHM3, SHH, GNAT3, GRM4, CALHM1, CA6, P2RX2, ENO2, ASCL1, KRT8, FFAR4
